# ABF1 (DNA-binding protein ABF1)

Organism: Saccharomyces cerevisiae
Source: TFLink, small-scale evidence

Targets (53):
- ACS1 (acetate--CoA ligase 1): array technology/partial DNA sequence identification by hybridization,chromatin immunoprecipitation array,chromatin immunoprecipitation assay,tag visualisation by enzyme assay [GTRD,Yeastract]; PMID 9427394, 15343339, 16880382, 16709784, 27924024, 24170807
- ACS2 (acetate--CoA ligase ACS2): electrophoretic mobility shift assay [Yeastract]; PMID 24170807, 9326360
- ADE57 (bifunctional aminoimidazole ribotide synthase/glycinamide ribotide synthase): electrophoretic mobility shift assay,protein complementation assay [Yeastract]; PMID 15456886, 9148957, 24170807
- ADH1 (alcohol dehydrogenase ADH1): array technology/partial DNA sequence identification by hybridization,tag visualisation by enzyme assay [Yeastract]; PMID 7663308, 20385592, 24170807
- ARG1 (argininosuccinate synthase): tag visualisation by enzyme assay [Yeastract]; PMID 12024015, 24170807
- ARO3 (3-deoxy-7-phosphoheptulonate synthase ARO3): chromatin immunoprecipitation assay,electrophoretic mobility shift assay [Yeastract]; PMID 24170807, 25748434, 15192094, 7752892
- BAP3 (amino acid transporter BAP3): tag visualisation by enzyme assay [Yeastract]; PMID 24170807, 10648791
- CAR1 (arginase): electrophoretic mobility shift assay,enzymatic study [Yeastract]; PMID 9065690, 1917865, 24170807
- CAR2 (ornithine-oxo-acid transaminase): array technology/partial DNA sequence identification by hybridization,tag visualisation by enzyme assay [Yeastract]; PMID 24170807, 15192094, 10559172
- COX6 (cytochrome c oxidase subunit VI): chromatin immunoprecipitation array,chromatin immunoprecipitation assay,tag visualisation by enzyme assay [GTRD,Yeastract]; PMID 1324416, 15343339, 16709784, 1314953, 27924024, 24170807 and 1 more
- DED1 (DEAD-box ATP-dependent RNA helicase DED1): chromatin immunoprecipitation assay,electrophoretic mobility shift assay [GTRD,Yeastract]; PMID 2406570, 27924024, 24170807, 8195216
- DUG1 (metallodipeptidase): array technology/partial DNA sequence identification by hybridization,northern blot [Yeastract]; PMID 20385592, 15192094, 24170807
- ENO2 (phosphopyruvate hydratase ENO2): electrophoretic mobility shift assay [Yeastract]; PMID 8455635, 24170807
- FAS1 (tetrafunctional fatty acid synthase subunit FAS1): chromatin immunoprecipitation assay,tag visualisation by enzyme assay [GTRD,Yeastract]; PMID 7925441, 27924024, 24170807
- GLT1 (glutamate synthase (NADH)): tag visualisation by enzyme assay [Yeastract]; PMID 16553884, 24170807
- HIS7 (imidazoleglycerol-phosphate synthase): array technology/partial DNA sequence identification by hybridization,electrophoretic mobility shift assay,northern blot,protein complementation assay [Yeastract]; PMID 20385592, 11937506, 9349705, 24170807, 15456886
- HOP1 (Hop1p): array technology/partial DNA sequence identification by hybridization,electrophoretic mobility shift assay,footprinting,tag visualisation by enzyme assay [Yeastract]; PMID 8649386, 9742114, 16880382, 12799429, 24170807
- HSP12 (lipid-binding protein HSP12): array technology/partial DNA sequence identification by hybridization,northern blot [Yeastract]; PMID 24170807, 18305101, 15192094, 16880382
- HSP26 (chaperone protein HSP26): array technology/partial DNA sequence identification by hybridization,northern blot [Yeastract]; PMID 24170807, 18305101, 15192094, 16880382
- IMD1 (Nonfunctional protein with homology to IMP dehydrogenase; blocked reading frame, located close to the telomere; not expressed at detectable levels; YAR073W and YAR075W comprise a continuous reading frame in most strains of S. cerevisiae; YAR073W/YAR075W together have a paralog, IMD2, that arose from a segmental duplication): array technology/partial DNA sequence identification by hybridization,northern blot [Yeastract]; PMID 20385592, 15192094, 24170807
- LTV1 (ribosome biogenesis protein LTV1): chromatin immunoprecipitation array,chromatin immunoprecipitation assay,reverse transcription pcr [GTRD,Yeastract]; PMID 28158860, 15343339, 16709784, 27016735, 27924024, 24170807
- MFA1 (mating pheromone a): array technology/partial DNA sequence identification by hybridization,northern blot [Yeastract]; PMID 24170807, 20385592, 15192094, 16880382
- NOP12 (rRNA-processing protein NOP12): array technology/partial DNA sequence identification by hybridization,chromatin immunoprecipitation assay,reverse transcription pcr [Yeastract]; PMID 18305101, 28158860, 20385592, 24170807
- PET9 (ADP/ATP carrier protein PET9): tag visualisation by enzyme assay [Yeastract]; PMID 7758459, 24170807
- PIP2 (oleate-activated transcription factor PIP2): array technology/partial DNA sequence identification by hybridization,tag visualisation by enzyme assay [Yeastract]; PMID 24170807, 12748191, 16880382
- PRO3 (pyrroline-5-carboxylate reductase): array technology/partial DNA sequence identification by hybridization,northern blot [Yeastract]; PMID 20385592, 15192094, 24170807
- QCR8 (ubiquinol--cytochrome-c reductase subunit 8): chromatin immunoprecipitation assay,footprinting,northern blot [Yeastract]; PMID 24170807, 1317009, 25748434, 9677425
- RPB2 (DNA-directed RNA polymerase II core subunit RPB2): tag visualisation by enzyme assay [Yeastract]; PMID 8948647, 24170807
- RPL2A (60S ribosomal protein uL2 RPL2A): chromatin immunoprecipitation assay,footprinting [Yeastract]; PMID 2183035, 24170807, 9677425
- RPL2B (60S ribosomal protein uL2 RPL2B): array technology/partial DNA sequence identification by hybridization,chromatin immunoprecipitation assay,footprinting [Yeastract]; PMID 2183035, 20385592, 24170807, 9677425
- RPL3 (60S ribosomal protein uL3 RPL3): chromatin immunoprecipitation assay,footprinting,tag visualisation by enzyme assay [Yeastract]; PMID 3054514, 25748434, 27016735, 24170807, 9677425
- RPL4A (60S ribosomal protein uL4 RPL4A): array technology/partial DNA sequence identification by hybridization,chromatin immunoprecipitation array,chromatin immunoprecipitation assay,footprinting [Yeastract]; PMID 2183035, 20385592, 16709784, 24170807, 9677425
- RPL4B (60S ribosomal protein uL4 RPL4B): array technology/partial DNA sequence identification by hybridization,chromatin immunoprecipitation assay,footprinting,reverse transcription pcr [Yeastract]; PMID 2183035, 20385592, 27016735, 24170807, 9677425
- RPL8B (60S ribosomal protein eL8 RPL8B): reverse transcription pcr [Yeastract]; PMID 27016735, 24170807
- RPO21 (DNA-directed RNA polymerase II core subunit RPO21): tag visualisation by enzyme assay [Yeastract]; PMID 8948647, 24170807
- RPP1A (ribosomal protein P1 RPP1A): chromatin immunoprecipitation assay,reverse transcription pcr [Yeastract]; PMID 27016735, 15192094, 24170807
- RPS22B (40S ribosomal protein uS8 RPS22B): chromatin immunoprecipitation assay,reverse transcription pcr [GTRD,Yeastract]; PMID 27016735, 27924024, 24170807
- RPS23A (40S ribosomal protein uS12 RPS23A): chromatin immunoprecipitation assay,footprinting [Yeastract]; PMID 10684934, 25748434, 27016735, 2677998, 24170807
- RPS23B (40S ribosomal protein uS12 RPS23B): chromatin immunoprecipitation array,reverse transcription pcr [Yeastract]; PMID 27016735, 2677998, 24170807, 16709784
- RPS28A (40S ribosomal protein eS28 RPS28A): chromatin immunoprecipitation assay,footprinting [Yeastract]; PMID 10684934, 25748434, 27016735, 2677998, 24170807
- RPS28B (40S ribosomal protein eS28 RPS28B): chromatin immunoprecipitation array,reverse transcription pcr [Yeastract]; PMID 27016735, 2677998, 24170807, 16709784
- SEC53 (phosphomannomutase SEC53): array technology/partial DNA sequence identification by hybridization,northern blot [Yeastract]; PMID 17158163, 15192094, 24170807
- SMK1 (mitogen-activated protein kinase SMK1): chromatin immunoprecipitation assay,northern blot [GTRD,Yeastract]; PMID 9742114, 27924024, 24170807
- SPR3 (septin SPR3): chromatin immunoprecipitation array,electrophoretic mobility shift assay,tag visualisation by enzyme assay [Yeastract]; PMID 9032242, 15343339, 16709784, 7590307, 24170807
- SPT15 (TATA-binding protein): electrophoretic mobility shift assay,footprinting [Yeastract]; PMID 9722639, 24170807, 9677425
- SUP35 (translation termination factor GTPase eRF3): northern blot [Yeastract]; PMID 9364750, 24170807
- SUP45 (translation termination factor eRF1): array technology/partial DNA sequence identification by hybridization,northern blot [Yeastract]; PMID 9364750, 20385592, 24170807
- TDH3 (glyceraldehyde-3-phosphate dehydrogenase (phosphorylating) TDH3): array technology/partial DNA sequence identification by hybridization,tag visualisation by enzyme assay [Yeastract]; PMID 7614553, 20385592, 24170807
- TRP3 (bifunctional anthranilate synthase/indole-3-glycerol-phosphate synthase): array technology/partial DNA sequence identification by hybridization,chromatin immunoprecipitation assay,electrophoretic mobility shift assay [Yeastract]; PMID 20385592, 15192094, 24170807, 8195216
- TUB2 (beta-tubulin): chromatin immunoprecipitation assay,footprinting [GTRD,Yeastract]; PMID 2684633, 27924024, 24170807
- UBA2 (E1 ubiquitin-activating protein UBA2): array technology/partial DNA sequence identification by hybridization,tag visualisation by enzyme assay [Yeastract]; PMID 24170807, 12748191, 16880382
- UGA3 (Uga3p): tag visualisation by enzyme assay [Yeastract]; PMID 16553884, 24170807
- YPT1 (Rab family GTPase YPT1): chromatin immunoprecipitation assay,footprinting [GTRD,Yeastract]; PMID 2684633, 27924024, 24170807
